# Circulating precursor cell, Peripheral blood

Organism: Homo sapiens
Source: CellMarker 2.0
Tissue: Peripheral blood
Condition: normal

Marker genes (3):
- CD34 (CD34 molecule): experiment (PMID 24624298)
- PROM1 (prominin 1): reported as CD133; experiment (PMID 24624298)
- PTPRC (protein tyrosine phosphatase receptor type C): reported as CD45; experiment (PMID 24624298)

Papers: Prognostic significance of circulating and endothelial progenitor cell markers in type 2 diabetic foot. International journal of vascular medicine 2014 (PMID 24624298)
